Disease: autosomal recessive intellectual developmental disorder 40
Species: Homo sapiens
Database: Rat Genome Database disease ontology annotations
Description: An autosomal recessive intellectual developmental disorder that has material basis in homozygous mutation in the TAF2 gene on chromosome 8q24.
Identifier: DOID:0081205
Synonyms: Mental Retardation, Autosomal Recessive 40; MICROCEPHALY-THIN CORPUS CALLOSUM-INTELLECTUAL DISABILITY SYNDROME; MRT40; NEDFCF; neurodevelopmental disorder with feeding difficulties, thin corpus callosum, and foot deformity; TAF2-RELATED CONDITION
Parent terms: is a autosomal recessive intellectual developmental disorder
Evidence codes: IAGP association of genotype and phenotype

Genes annotated directly (2):
- TAF2 (TATA-box binding protein associated factor 2): IAGP from ClinVar; IAGP from OMIM; IAGP from ClinVar PMID:18414213; 2 more
- TBXT (T-box transcription factor T): IAGP from ClinVar PMID:25741868
